GATAD2B human tf ARCHS4 coexpression
Homo sapiens, Enrichr library ARCHS4 TFs Coexp

Set type: genes whose expression correlates most with the named gene across public RNA-seq samples
Resource: http://amp.pharm.mssm.edu/archs4

Genes (299):
AAK1 ABI2 ADGRL1 AFDN AFF1 AFF4 AGAP1 AGO2 AGO3 AJAP1 AKAP11 AKAP13 AKNA AKT3 AL034550.1 AMER2 ANK3 ANKHD1-EIF4EBP3 ANKRD11 ANP32A AP3B2 ARHGAP21 ARHGAP33 ARHGAP35 ARHGEF7
ARID1A ARID1B ARID4B ARK2C ARL10 ARL17A ASH1L ASXL1 ASXL2 ATN1 ATXN2L ATXN7 AUTS2 BACH2 BAZ2A BCL9 BCOR BCORL1 BNIP3P4 BPTF BRAF BRD1 BRD2 BRD4 BRWD3
CAMK1D CASC3 CBL CCDC88C CCNI CDK12 CDK5R1 CDKN1B CELF1 CELF2 CELSR3 CHD2 CHD3 CHD8 CIC CIT CLASP1 CMIP CNOT3 CREBBP CRTC2 CTD-2207O23.3 CYFIP2 DDX17 DDX6
DICER1 DLG2 DOCK8 DROSHA DYNLL2 DYRK1A ELAVL3 ELK4 EP300 EP400 ERC1 EVL FAM168A FAM168B FAM193A FNBP1 FNBP4 FOXJ3 FOXK1 GAB2 GNAO1 GNB1 GPATCH8 GPC2 GSE1
GSK3A GSK3B HCFC1 HECTD4 HELZ HERC1 HIPK2 HIVEP1 HIVEP2 HNRNPUL1 HNRNPUL2 HTT HUWE1 IGF1R IKZF1 INPP4A IQSEC1 ITGAL KALRN KANSL1 KAT6A KDM2A KDM3B KDM4B KDM6B
KHSRP KIAA1328 KIAA1549 KIF1B KIF21B KMT2A KMT2B KMT2C KMT2D KMT2E LDLRAD4 LEF1 LENG8 LNPEP LSAMP MACF1 MADD MAML1 MARF1 MARK2 MBD6 MDC1 MDM4 MECP2 MED12
MED13 MED13L MEF2D MICAL3 MKI67 MLLT6 MNT MRPL49P1 MSI2 MTCL2 MYCBP2 NBEA NCAM1 NCOA2 NCOA6 NCOR2 NFAT5 NIPBL NMNAT2 NOTCH1 NR2C2 NRN1 NSD1 NSD2 NSD3
NSG2 NUFIP2 NUMA1 NUP153 OGA PACS1 PAFAH1B1 PAK5 PBX2 PCDHA7 PCDHGB3 PCLO PHF12 PHF2 PHF21A PI4KA PIP4K2B PLAGL2 POGZ POLE POLR2A POM121 POM121C POU2F1 PRDM2
PRKCB PRPF8 PRR12 PRR14L PRRC2A PRRC2B PRRC2C PTCH1 PUM2 RAI1 RALGAPB RBM33 RERE RFX7 RNF169 RNF44 RP3-403A15.5 RPAP2 RPRD2 RSF1 RTF1 SBK1 SCAF4 SEC16A SEMA4D
SEPTIN3 SESN3 SETBP1 SETD1A SETD1B SETD2 SETD5 SF1 SFMBT2 SFPQ SFSWAP SFT2D2 SIK3 SIN3A SKI SLC12A6 SLC35E2B SMARCA2 SMARCC2 SMCR8 SMG1 SMG7 SOCS7 SON SP1
SPEN SPTAN1 SRCAP SRRM1 SRRM2 SRRM3 SSBP3 SSH2 STARD9 STK4 SUGP2 SYNE2 SYNGAP1 TAF4 TANC2 TAOK1 TCF20 TCF7 TET3 TMEM178B TNIK TNPO2 TNRC6A TNRC6B TNRC6C
TRAPPC10 TREH TRPM7 TRRAP TUT4 UBAP2L UBE2R2 UBR4 USF3 USP49 VANGL2 VPS39 WAC WASH5P WDR26 WIPF1 YLPM1 ZBTB4 ZMIZ1 ZMIZ2 ZNF142 ZNF445 ZNF592 ZNF609
